# frameshifting

Organism: Homo sapiens
Source: Harmonizome dataset GeneRIF Biological Term Annotations
Set type: biological term
Association: gene-biological term associations from literature-supported statements describing functions of genes
Measurement: association by literature curation

Genes (11):
- ANXA2 (annexin A2)
- DMD (dystrophin)
- IL10 (interleukin 10)
- NET1 (neuroepithelial cell transforming 1)
- OAZ1 (ornithine decarboxylase antizyme 1)
- OAZ2 (ornithine decarboxylase antizyme 2)
- OAZ3 (ornithine decarboxylase antizyme 3)
- PEG10 (paternally expressed 10)
- RS1 (retinoschisin 1)
- UGT1A1 (UDP glucuronosyltransferase family 1 member A1)
- ZMPSTE24 (zinc metallopeptidase STE24)
